Organism: Homo sapiens
Source: DisGeNET, curated associations
Class: Disease or Syndrome

Associated genes (12):
- GRM6 (glutamate metabotropic receptor 6): score 0.91; CTD, GENOMICS_ENGLAND, UNIPROT; 3 papers
- CACNA1F (calcium voltage-gated channel subunit alpha1 F): score 0.30; CTD; 0 papers
- GNAT1 (G protein subunit alpha transducin 1): score 0.30; CTD; 0 papers
- GNB3 (G protein subunit beta 3): score 0.30; CTD; 0 papers
- TRPM1 (transient receptor potential cation channel subfamily M member 1): score 0.30; CTD; 0 papers
- PDE6B (phosphodiesterase 6B): score 0.30; CTD; 1 papers
- RHO (rhodopsin): score 0.30; CTD; 1 papers
- SAG (S-antigen visual arrestin): score 0.30; CTD; 1 papers
- SLC24A1 (solute carrier family 24 member 1): score 0.30; CTD; 0 papers
- NYX (nyctalopin): score 0.30; CTD; 0 papers
- LRIT3 (leucine rich repeat, Ig-like and transmembrane domains 3): score 0.30; CTD; 0 papers
- GPR179 (G protein-coupled receptor 179): score 0.30; CTD; 0 papers

Disease: NIGHT BLINDNESS, CONGENITAL STATIONARY, TYPE 1B
UMLS: C1850362
